GO term: receptor recycling
Species: Caenorhabditis elegans
Database: Gene Ontology annotations
Description: The process that results in the return of receptor molecules to an active state and an active cellular location after they have been stimulated by a ligand. An active state is when the receptor is ready to receive a signal.
Identifier: GO:0001881
Parent terms: is a receptor metabolic process
Aspect: biological process
Evidence codes: IBA biological aspect of ancestor; IMP mutant phenotype

Genes annotated directly (4):
- snx-17 (PX domain-containing protein;Sorting nexin-17 homolog): involved in, IBA
- snx-27 (Sorting nexin-27): involved in, IBA
- ehbp-1 (EH domain-binding protein 1): involved in, IMP PMID:20573983
- rab-10 (Ras-related protein Rab-10): involved in, IMP PMID:17761527
